AGGCAGA
Homo sapiens, miEAA, miRBase Seed family mature

microRNAs (2):
- hsa-miR-1910-3p
- hsa-miR-6511a-5p
